GO term: N-acetylglucosamine kinase activity
Species: Macaca mulatta
Database: Gene Ontology annotations
Description: Catalysis of the reaction: N-acetyl-D-glucosamine + ATP = N-acetyl-D-glucosamine 6-phosphate + ADP + H+.
Identifier: GO:0045127
Parent terms: is a carbohydrate kinase activity
Aspect: molecular function
Evidence codes: IBA biological aspect of ancestor; IEA electronic annotation

Genes annotated directly (1):
- NAGK (N-acetylglucosamine kinase): enables, IEA; IBA
